Set: LINC01423
Species: Homo sapiens
Database: Enrichr library lncHUB lncRNA Co-Expression
Set type: genes whose expression correlates most with the named gene across public RNA-seq samples
Resource: https://amp.pharm.mssm.edu/lnchub/

Genes (100):
ABHD14A, ADIG, AFAP1L2, AFF1, APLP2, B3GNT9, C16orf46, C16orf89, C22orf39, CC2D2B, CLIC3, CLN5, CPQ, CRYBG3, CRYGN, CTSB, CYRIA, DIO1, DIO2, DMRT3, DRC11, DUOX1, DUOXA1, EIF2B2, ENTPD1,
ENTREP1, ESAM, FAM167A, FBF1, FOXE1, FRMD3, FSCN2, GAL3ST3, GALNT18, GINM1, GPX3, GRIN2C, HHEX, HIRA, HSPA5, INPP5J, IYD, KCNAB1, KCNJ15, KCNJ16, KHDRBS2, LCN12, LIPG, LMO3, LPCAT2,
LRRC2, MESD, MRPL40, MT1F, MTCH1, MXRA7, NID2, NKX2-1, NPNT, OTOS, PAX8, PBX3, PDE8B, PEBP1, PEF1, PLPP3, RAPGEF3, RGS8, RILPL2, RIOX2, RSPH6A, SDC2, SELENOV, SERGEF, SFTA3,
SLC25A29, SLC26A4, SLC26A7, SLC4A5, SNTA1, SORBS2, SPMIP8, ST3GAL1, ST6GAL2, SYTL3, TCTN3, TG, TMEM233, TMEM243, TMEM50B, TPMT, TPO, TRMT9B, TSHR, TXNL1, VEGFC, VSTM4, WDR86, ZBED2, ZMAT4
